Organism: Xenopus laevis
Source: Gene Ontology annotations
Aspect: biological process
Evidence codes: ISS sequence or structural similarity

Genes annotated directly (1):
- tcf21.L (transcription factor 21 L homeolog): acts upstream of or within, ISS

GO term: lung morphogenesis
The process in which the anatomical structures of the lung are generated and organized.
Identifier: GO:0060425
Parent terms: is a animal organ morphogenesis; part of lung development
